Organism: Homo sapiens
Source: ChEA3 tissue library, lung
Content: genes co-expressed with the factor in samples of this tissue

Co-expressed genes (300):
STAG3L2, RP11-443I9.1, HNRNPA1P63, PSMA6P2, AC016700.4, AP4S1, TRMT112P6, RPS4XP1, AL360294.1, OR6R2P, ANP32BP1, CTD-2186M15.1, AC006978.6, PEX1, RP4-725G10.3, HPRT1, SLC30A3, SETP3, RP11-745O10.4, TRPC3, CCNI, TIMM10B, NRP2, DBI, SLC30A6,
MRPL20, CENPA, LRATD1, NME6, COX6B2, ABCB9, SLC12A8, ZBED8, NALF1, SAMD11, TRIM69, CYP3A43, SETP22, MFF, EIF2B4, ZNF470, GSTZ1, CFHR1, RP11-2I17.1, ISY1, GINS2, MTHFD1L, BCL2L15, BIRC5, OPA3,
RNF216P1, TMEM69, TRIM66, TREX2, UBA52, ANKRD19P, UQCC1, MRPL14, RAX2, COX7C, CDH15, ZMAT2, NPAP1, FBXO27, TRIM54, PTGES3P1, GPAT3, ANKRD35, P2RX5-TAX1BP3, MUTYH, POFUT4, SLC25A34, P2RX4, C1DP1, TSNAX,
GPAT4, POP5, SLC22A11, CLXN, CD33, PKD1P6, SMIM12, RAB26, PGAM1, LCN12, RP11-597G23.1, GABRQ, FUZ, KTN1, DIRAS2, TMEM17, RP11-730A19.5, BRICD5, PTGES3L, RP11-617J18.1, NFS1, ARFRP1, CTB-50L17.14, CSAD, FFAR1,
PEX26, COX5A, GNB1L, AFMID, UNC79, AC073551.1, RPL21P135, ALG3, PAPOLB, SAP130, EMC10, PFDN2, C7orf25, SUCLG1, UBE2M, EPHA4, C1orf94, ZNF536, NPAS3, AP000357.4, TERF2, POLR2J2, AMMECR1L, METRN, RPS4XP3,
GABARAP, MCM5, MRE11, FOXN3, RP4-701O16.5, ETV5, SIM1, NFASC, TNFRSF11B, DCAF10, ACOX3, ATG4A, THG1L, MIGA1, ZC3H8, RNASEH2C, RP11-435I10.4, ZNF605, ZNF419, EEF1A1P19, EML5, DORIP1, DDTL, ACTR10, ACTMAP,
ING3, FOXH1, ARHGAP1, CTB-63M22.1, FBXL8, RP11-133K1.1, AFG2A, MMD, LLPH, CARM1LP, RP11-80H18.3, GLIS1, GOLGA8G, SORD2P, DSN1, CIMIP5, PTGDR2, TAF2, TLL2, INO80D, TTC5, DENND10, TMEM233, ZFYVE26, CACNA1F,
PIN4, RPS7P1, SWSAP1, SMUG1, ADAM29, NTPCR, NDUFA10, RP11-112J1.1, RUMY1, SPP2, FUT2BP, GGA1, TRPM3, PTK6, PTGES2, EME1, LYRM2, FAH, RBM17, MRPS10, GNG7, SEPTIN9, PLD4, COPZ1, FLG2,
CALCB, PNLIPRP1, RP11-44D5.1, ASB18, IAH1, FHIT, AMD1P4, RP11-74C1.2, KIAA1755, CTD-2245F17.3, CFAP20DC, GTF2H2B, RFK, RP11-34P1.1, BTN2A3P, RUNDC1, MED7, STK32C, MLF2, RP11-286N22.8, ZNF385C, PTCD1, NSUN5P2, PLA2G5, CTC-454I21.3,
TRPM6, ARL4D, ARMC1, RP11-570L14.1, TMEM145, CDKL5, ZNF321P, USP3, MYO15A, DNAH17, SDHAF2, ZNF225, ATP6V1F, TTC8, RUNDC3A, MPPE1, MLPH, USP1, CLDN16, HINT1, HMGB1P8, FSCN3, MFSD8, CTB-167G5.6, POLD4,
ZNF701, C22orf46P, COX15, IQCC, ZNF716, ZNF320, TOGARAM2, PRPF19, LLNLF-191E4.2, TAF1, FIBP, TARM1, ACTR3C, BRIX1, ZNF526, NSL1, CRACR2A, RP11-358N4.5, RP11-889L3.1, CFAP74, GS1-466O4.5, ARIH2OS, CLN3, RP11-111A24.1, SNAP29,
AC007192.4, CEP135, ANKFN1, ANKAR, YY2, C2orf69P4, RP1-60G11.1, RP11-863N1.4, IGLVI-42, USP9YP17, RP11-448N11.3, TPMT, IGLVIV-66-1, HNRNPDLP3, RP11-485B17.12, HCG19P, RAB9AP1, RAB9AP3, RP11-108F14.1, TSEN15P3, TRIM36, MTND1P1, RP11-25L5.2, TRBV5-2, IGLV3-31

Transcription factor: ZNF619 (zinc finger protein 619)
